Gene set: Ankylosing Spondylitis
Species: Homo sapiens
Database: Harmonizome dataset DisGeNET Gene-Disease Associations
Description: A bone inflammation disease that results_in inflammation in the joints of the spine and pelvis. The disease has_symptom pain, has_symptom stiffness in the spine, has_symptom stiffness in the neck, has_symptom stiffness in the hips, has_symptom stiffness in the jaw and has_symptom stiffness in the rib cage. (Human Disease Ontology, DOID_7147)
Link: https://www.disgenet.org/browser/0/1/0/C0038013
Set type: disease
Association: gene-disease associations curated from genetic association studies
Measurement: genetic association by data aggregation from genome-wide association and other genetic association studies

Genes (632):
A1CF, ABCB1, ACAD8, ACE, ACE2, ACR, ACTA2, ADA, ADCY3, ADCY7, ADGRL2, ADIPOQ, AHR, AHSA1, AICDA, AIMP2, ALB, ALPL, ALPP, ANK1, ANKDD1B, ANKH, ANKRD30A, ANKRD55, ANO6,
ANTXR2, ANXA6, AQP1, AR, ARHGEF2, ARMH1, ARSA, ASAP2, ASIP, ASPA, ASPM, ASRGL1, ATG16L1, ATG5, ATN1, ATRNL1, ATXN2, ATXN2L, BACH2, BANK1, BCL11B, BCL2A1, BECN1, BEST1, BGLAP,
BMAL1, BMP2, BMP6, BMP7, BMP8A, BMPR1A, BRWD1, BSN, BTLA, C17orf67, C1orf141, C3, CA1, CARD11, CARD8, CARD9, CASP9, CAST, CAT, CCL11, CCL2, CCL27, CCL3L1, CCR7, CCR9,
CD14, CD163, CD19, CD226, CD274, CD276, CD28, CD38, CD40, CD40LG, CD59, CD6, CD68, CD69, CD74, CDAN1, CDC37, CDKAL1, CDKN2A, CDKN2D, CEBPB, CEP43, CFDP1, CFH, CFHR2,
CISH, CLEC16A, CMC1, CNOT3, CPEB4, CPQ, CRB1, CREB3L1, CREG1, CREM, CRK, CRP, CSF1, CSF2, CSN3, CTLA4, CTNNB1, CUX1, CXCL5, CXCL8, CXCR4, CXCR5, CYP1A1, CYP1B1, CYP24A1,
CYP26A1, CYP26C1, CYP2C9, CYP2D6, CYP3A5, DAG1, DAP, DBP, DEFB103A, DEFB103B, DEFB104A, DEFB104B, DEFB4A, DEFB4B, DEMA1, DENND1B, DEPTOR, DKK1, DKK3, DLAT, DMD, DMP1, DNASE1L3, DNER, DNMT1,
DNMT3A, DPEP1, DSPP, DUSP4, DVL2, E2F2, EBI3, EBNA1BP2, EDIL3, EEF1E1, EGFR, EIF4G2, ENPP1, EP300, EPHB2, ERAP1, ERAP2, ERG, ERN1, ESR1, ETS1, F11R, F9, FAM177A1, FBN1,
FCGR2A, FCGR2B, FCGR3A, FCGR3B, FCRL3, FCRL4, FCRL5, FGD1, FIBP, FLNB, FNBP1, FNDC3A, FOS, FOXO1, FOXP3, FSCN1, FUT2, GAL3ST2, GATA3, GATD3, GC, GCKR, GDE1, GDF15, GEM,
GEMIN4, GFER, GGCT, GINS1, GINS2, GJA1, GLYAT, GNA12, GORASP1, GPR35, GPR65, GPSM1, GRAP2, GRN, GSK3B, GSTK1, GSTM1, GSTP1, GSTT1, H2BC6, HAPLN1, HAVCR2, HCLS1, HDAC3, HDAC7,
HGF, HHAT, HIF1A, HIPK1, HLA-A, HLA-B, HLA-C, HLA-DMA, HLA-DMB, HLA-DOA, HLA-DOB, HLA-DPA1, HLA-DPB1, HLA-DQA1, HLA-DQB1, HLA-DQB2, HLA-DRB1, HLA-E, HMGB1, HP, HRH4, HSP90AA1, HSPA14, HSPA1A, HSPA1B,
HSPA1L, HSPA2, HSPA4, HSPA5, HSPB1, HSPD1, HTR1E, IFIH1, IFIT3, IFNA1, IFNA13, IFNG, IFNGR2, IFNL1, IGF1, IGF1R, IGFBP3, IL10, IL10RA, IL12B, IL12RB2, IL13, IL15RA, IL17A, IL17F,
IL17RA, IL18R1, IL19, IL1A, IL1B, IL1R1, IL1R2, IL1RN, IL2, IL22, IL23A, IL23R, IL27, IL2RA, IL2RB, IL2RG, IL32, IL33, IL37, IL38, IL4, IL6, IL6R, IL7, IL7R,
IL9, INAVA, INS-IGF2, IRAK1, IRF4, IRF8, IRGM, IRS1, ISG20, ITGA1, ITGAE, ITGAL, ITGAM, ITGB1, JAK1, JAK2, JAK3, JAZF1, JMY, KDM5A, KDR, KEAP1, KHSRP, KIF21B, KIR2DL1,
KIR2DL5A, KIR2DL5B, KIR2DS1, KIR2DS4, KIR2DS5, KIR3DL1, KIR3DL2, KIR3DS1, KREMEN1, KRT20, KRT7, KSR1, LAIR2, LANCL1, LBP, LEP, LGALS3, LIF, LILRA3, LILRB1, LRIT1, LRP5, LRP6, LRRK2, LSS,
LTA, LTBR, LURAP1L, MAP3K7, MAPK1, MAPK14, MAPK7, MAPK9, MARCHF1, MARCHF2, MBL2, MCAM, MECOM, MEFV, MICA, MIF, MINDY4, MMP2, MMP3, MMP8, MMP9, MPP1, MRAP, MS4A1, MSC,
MST1, MSX2, MT-CO2, MTHFR, MUC19, MYD88, MYOM2, MYRF, NAT1, NAT10, NAT2, NCR2, NDFIP1, NDUFS4, NELL1, NFATC1, NFKB1, NFKBIA, NINL, NKD1, NLRP1, NLRP3, NOD2, NOG, NOS2,
NOS3, NOTCH1, NPEPPS, NR3C1, NR5A2, NT5E, NXF1, NXPE1, OR2AG1, ORAI1, ORMDL3, OSMR, OTULIN, P4HB, PADI4, PAM, PANK2, PAPPA, PARK7, PDCD1, PDCD1LG2, PDCD4, PDLIM3, PDLIM7, PFDN5,
PGF, PIK3CA, PIK3CB, PIK3CD, PIK3CG, PIK3R3, PKIG, PLAU, PLD6, POLDIP2, POLG2, POLM, PON1, POSTN, POU2F1, PPARGC1B, PPM1A, PPP1R1A, PPP2R3C, PRDM1, PRKCB, PRKCQ, PROC, PRPF31, PSD4,
PSIP1, PSMB8, PSMB9, PSMD12, PSMD2, PSMD7, PSMG1, PTEN, PTGER4, PTGIS, PTGS2, PTH, PTPN2, PTPN22, PTX3, PUS10, RABEPK, RARB, RAVER1, RBM45, RDX, REG1A, RELA, REM1, REN,
RETN, RGS11, RHEB, RIC8B, RIOX1, RMI2, RNF19A, ROPN1L, RPF1, RPL17, RPL17-C18orf32, RPS6KB1, RPSA, RRBP1, RUNX1, RUNX2, RUNX3, S100A8, SAA1, SAGE1, SAT1, SBNO2, SCD5, SCLY, SCNN1A,
SEC14L2, SELP, SEMA3A, SERPINA1, SETD1A, SETD2, SFTPA2, SGSH, SH2B3, SHCBP1, SIGLEC7, SIRAL2, SIRT1, SIX6, SKAP2, SLC17A2, SLC38A1, SLC39A11, SLC9A8, SLCO6A1, SLPI, SMAD3, SMAD4, SMS, SNAPC4,
SNCA, SOAT1, SOCS1, SOCS3, SOD2, SOST, SP140, SPAG9, SPARC, SPATA2, SPINK1, SPMIP7, SPOCK2, SPP1, SQSTM1, SRR, SSRP1, ST8SIA4, STAT3, STAT4, STAT5A, STAT5B, STAT6, STIM1, STK11,
SULT1E1, SUOX, SYT1, TAL1, TAP1, TAP2, TAPBP, TAT, TBCA, TBKBP1, TBX21, TCF3, TESPA1, TGFA, TGFB1, THADA, TIMP1, TIMP3, TIPE1, TIPE2, TLR1, TLR2, TLR3, TLR4, TLR5,
TLR7, TLR9, TMEM258, TNC, TNF, TNFAIP3, TNFRSF10A, TNFRSF10B, TNFRSF11A, TNFRSF11B, TNFRSF14, TNFRSF1A, TNFRSF1B, TNFRSF6B, TNFSF10, TNFSF11, TNFSF14, TNFSF15, TNIP1, TP63, TRA, TRAF4, TRAF5, TRB, TREM1,
TREML2, TRIM31, TRPM3, TSKU, TSPAN14, TUG1, TXNDC5, TYK2, UBASH3A, UBASH3B, UBE2L3, UGT2B17, UQCR10, USO1, USP34, USP8, USP9X, UST, VCP, VDR, VEGFA, VEGFC, VEGFD, VIM, VIP,
VIPR1, WNK1, ZMIZ1, ZNF154, ZNF365, ZNF831, ZPBP2
